Organism: Homo sapiens
Source: miEAA, GO Annotations indirect mature

microRNAs (497):
hsa-miR-548as-3p, hsa-miR-541-3p, hsa-miR-4659a-5p, hsa-let-7d-3p, hsa-miR-519d-3p, hsa-miR-6836-3p, hsa-miR-378a-5p, hsa-miR-4324, hsa-let-7a-5p, hsa-miR-3910, hsa-miR-3689d, hsa-miR-98-5p, hsa-miR-4330, hsa-miR-509-3-5p, hsa-miR-552-3p, hsa-miR-302c-3p, hsa-miR-6860, hsa-miR-520h, hsa-miR-759, hsa-miR-4433a-3p, hsa-miR-5186, hsa-miR-4786-5p, hsa-miR-132-3p, hsa-miR-20b-5p, hsa-miR-302a-3p,
hsa-miR-3127-3p, hsa-miR-6511a-5p, hsa-miR-34a-5p, hsa-miR-2467-3p, hsa-miR-92b-3p, hsa-miR-1307-3p, hsa-miR-664a-5p, hsa-miR-193b-3p, hsa-miR-6771-5p, hsa-miR-7162-3p, hsa-miR-367-3p, hsa-miR-125b-5p, hsa-miR-6874-5p, hsa-miR-3148, hsa-miR-371a-5p, hsa-miR-484, hsa-miR-139-5p, hsa-miR-6796-3p, hsa-miR-331-3p, hsa-miR-4323, hsa-miR-30b-5p, hsa-miR-5011-5p, hsa-miR-6837-5p, hsa-miR-887-5p, hsa-miR-4738-3p,
hsa-miR-374b-5p, hsa-miR-146b-5p, hsa-miR-6741-3p, hsa-miR-3120-3p, hsa-miR-4772-3p, hsa-miR-1827, hsa-miR-4768-5p, hsa-miR-124-3p, hsa-miR-1306-5p, hsa-miR-7160-5p, hsa-miR-520c-3p, hsa-miR-6833-5p, hsa-miR-3689a-3p, hsa-miR-6888-3p, hsa-miR-1252-3p, hsa-miR-6778-5p, hsa-miR-4536-5p, hsa-miR-4728-5p, hsa-miR-545-5p, hsa-miR-520d-3p, hsa-miR-339-5p, hsa-miR-4284, hsa-miR-4662a-3p, hsa-miR-520e-3p, hsa-miR-30a-5p,
hsa-miR-3689b-3p, hsa-let-7e-5p, hsa-miR-6720-5p, hsa-miR-8065, hsa-miR-342-3p, hsa-miR-6799-3p, hsa-miR-6852-5p, hsa-miR-4436b-5p, hsa-miR-4418, hsa-miR-1225-5p, hsa-miR-302e, hsa-miR-6890-3p, hsa-miR-877-3p, hsa-miR-7106-5p, hsa-miR-6513-5p, hsa-miR-6774-5p, hsa-miR-642b-3p, hsa-miR-137-3p, hsa-miR-4531, hsa-miR-1245b-5p, hsa-miR-219a-2-3p, hsa-miR-564, hsa-miR-500a-3p, hsa-miR-7854-3p, hsa-miR-3122,
hsa-miR-6780a-5p, hsa-miR-324-5p, hsa-miR-196a-5p, hsa-miR-6829-3p, hsa-miR-940, hsa-miR-510-5p, hsa-miR-6873-3p, hsa-miR-7107-5p, hsa-miR-6785-5p, hsa-miR-6893-5p, hsa-miR-6856-5p, hsa-miR-2276-3p, hsa-miR-16-5p, hsa-miR-4676-5p, hsa-miR-215-5p, hsa-miR-6817-3p, hsa-miR-4794, hsa-miR-575, hsa-miR-26b-5p, hsa-miR-1273h-5p, hsa-miR-1228-3p, hsa-miR-4458, hsa-miR-6834-3p, hsa-miR-8080, hsa-miR-3187-5p,
hsa-miR-3155b, hsa-miR-548x-5p, hsa-miR-4456, hsa-miR-1281, hsa-miR-125a-3p, hsa-miR-24-1-5p, hsa-miR-3120-5p, hsa-miR-302b-3p, hsa-miR-548bb-3p, hsa-miR-3665, hsa-miR-548z, hsa-miR-6512-3p, hsa-miR-1262, hsa-miR-5590-5p, hsa-miR-1908-3p, hsa-miR-4768-3p, hsa-miR-6823-5p, hsa-miR-642a-3p, hsa-miR-6833-3p, hsa-miR-661, hsa-miR-6089, hsa-miR-142-5p, hsa-miR-4766-5p, hsa-miR-6779-5p, hsa-miR-526b-5p,
hsa-miR-5590-3p, hsa-miR-3190-3p, hsa-miR-576-3p, hsa-miR-6799-5p, hsa-miR-1285-3p, hsa-miR-6783-3p, hsa-miR-146b-3p, hsa-miR-3609, hsa-miR-5690, hsa-miR-3929, hsa-miR-6849-3p, hsa-miR-148b-3p, hsa-miR-5704, hsa-miR-4422, hsa-miR-7113-5p, hsa-miR-24-3p, hsa-miR-3163, hsa-let-7d-5p, hsa-miR-6077, hsa-miR-149-3p, hsa-miR-6499-3p, hsa-miR-5692c, hsa-miR-3123, hsa-miR-656-3p, hsa-miR-4726-5p,
hsa-miR-4685-5p, hsa-miR-6500-5p, hsa-miR-4681, hsa-miR-4640-5p, hsa-miR-6715b-3p, hsa-miR-92a-3p, hsa-miR-6888-5p, hsa-miR-3155a, hsa-miR-4761-5p, hsa-miR-4662b, hsa-miR-1272, hsa-miR-4251, hsa-miR-340-5p, hsa-miR-665, hsa-miR-485-5p, hsa-miR-3927-3p, hsa-miR-6509-3p, hsa-miR-495-3p, hsa-miR-6124, hsa-miR-3613-3p, hsa-miR-337-3p, hsa-miR-766-3p, hsa-miR-4736, hsa-miR-4434, hsa-miR-4699-3p,
hsa-miR-599, hsa-miR-649, hsa-miR-4722-5p, hsa-miR-4445-5p, hsa-miR-101-3p, hsa-miR-185-5p, hsa-miR-149-5p, hsa-miR-5699-3p, hsa-miR-6086, hsa-miR-361-3p, hsa-miR-5001-3p, hsa-let-7b-5p, hsa-miR-1250-3p, hsa-miR-7-2-3p, hsa-miR-612, hsa-miR-526b-3p, hsa-miR-23b-5p, hsa-miR-4426, hsa-miR-493-5p, hsa-miR-6788-5p, hsa-miR-192-5p, hsa-miR-3646, hsa-miR-6778-3p, hsa-miR-615-3p, hsa-miR-410-3p,
hsa-miR-4665-3p, hsa-miR-5589-5p, hsa-miR-18a-3p, hsa-miR-6807-5p, hsa-miR-548ao-5p, hsa-miR-4470, hsa-miR-6715a-3p, hsa-miR-1303, hsa-miR-3165, hsa-miR-93-3p, hsa-miR-5585-5p, hsa-miR-6516-3p, hsa-miR-769-5p, hsa-miR-17-5p, hsa-miR-520a-3p, hsa-miR-24-2-5p, hsa-miR-376b-3p, hsa-miR-939-3p, hsa-miR-7153-5p, hsa-miR-6516-5p, hsa-miR-4433a-5p, hsa-miR-616-5p, hsa-miR-6883-3p, hsa-miR-512-3p, hsa-miR-373-5p,
hsa-let-7g-5p, hsa-miR-7-1-3p, hsa-miR-6894-5p, hsa-miR-505-3p, hsa-miR-376a-3p, hsa-miR-200c-3p, hsa-miR-6736-5p, hsa-miR-3189-5p, hsa-miR-4500, hsa-miR-4257, hsa-miR-6511b-5p, hsa-miR-512-5p, hsa-miR-6831-5p, hsa-miR-4478, hsa-miR-1292-3p, hsa-miR-4267, hsa-miR-1277-5p, hsa-miR-548f-5p, hsa-miR-153-5p, hsa-miR-4680-5p, hsa-miR-320a-3p, hsa-miR-676-5p, hsa-miR-6746-5p, hsa-miR-2053, hsa-miR-1343-3p,
hsa-miR-211-3p, hsa-miR-4680-3p, hsa-miR-183-5p, hsa-miR-3943, hsa-miR-3192-5p, hsa-miR-202-5p, hsa-miR-203a-3p, hsa-miR-4649-3p, hsa-miR-30c-2-3p, hsa-miR-4421, hsa-miR-4432, hsa-miR-874-3p, hsa-miR-362-3p, hsa-miR-202-3p, hsa-miR-6756-3p, hsa-miR-372-5p, hsa-miR-4452, hsa-miR-4743-5p, hsa-miR-376a-2-5p, hsa-miR-548n, hsa-miR-548g-5p, hsa-miR-150-5p, hsa-miR-6510-3p, hsa-miR-548h-3p, hsa-miR-3689c,
hsa-miR-4428, hsa-miR-6749-5p, hsa-miR-7159-5p, hsa-miR-502-3p, hsa-miR-7110-3p, hsa-miR-1304-3p, hsa-miR-23a-5p, hsa-miR-7856-5p, hsa-miR-2861, hsa-miR-4318, hsa-let-7g-3p, hsa-miR-146a-5p, hsa-miR-802, hsa-miR-372-3p, hsa-miR-4638-5p, hsa-miR-8081, hsa-miR-5197-3p, hsa-miR-761, hsa-miR-1247-3p, hsa-miR-650, hsa-miR-7845-5p, hsa-miR-4796-3p, hsa-miR-4647, hsa-miR-4668-5p, hsa-miR-3911,
hsa-miR-5699-5p, hsa-miR-532-5p, hsa-miR-6882-3p, hsa-miR-8485, hsa-miR-196a-3p, hsa-miR-296-3p, hsa-miR-23b-3p, hsa-miR-6732-3p, hsa-miR-6884-5p, hsa-let-7f-5p, hsa-miR-218-5p, hsa-miR-6880-5p, hsa-miR-513a-5p, hsa-miR-5581-5p, hsa-miR-4776-3p, hsa-miR-508-5p, hsa-miR-4319, hsa-miR-4427, hsa-miR-4789-3p, hsa-miR-183-3p, hsa-miR-3194-3p, hsa-miR-6883-5p, hsa-miR-4327, hsa-miR-548aj-5p, hsa-miR-627-5p,
hsa-miR-450a-1-3p, hsa-miR-30b-3p, hsa-miR-6830-5p, hsa-miR-3614-5p, hsa-miR-4767, hsa-miR-454-5p, hsa-miR-4457, hsa-miR-548ah-5p, hsa-miR-411-5p, hsa-miR-5692b, hsa-miR-643, hsa-miR-630, hsa-miR-5591-3p, hsa-miR-589-5p, hsa-miR-1-3p, hsa-miR-1295b-3p, hsa-miR-3913-5p, hsa-miR-7703, hsa-let-7a-2-3p, hsa-miR-6856-3p, hsa-miR-4695-5p, hsa-miR-186-5p, hsa-miR-8064, hsa-miR-3664-3p, hsa-miR-330-3p,
hsa-miR-7847-3p, hsa-miR-15b-5p, hsa-miR-193a-3p, hsa-miR-6858-3p, hsa-miR-1234-3p, hsa-miR-363-3p, hsa-miR-4516, hsa-miR-548c-3p, hsa-miR-6811-5p, hsa-miR-190a-3p, hsa-miR-377-5p, hsa-miR-373-3p, hsa-miR-25-5p, hsa-miR-506-3p, hsa-miR-3158-3p, hsa-miR-520b-3p, hsa-miR-4709-3p, hsa-miR-1205, hsa-miR-6735-3p, hsa-miR-488-3p, hsa-miR-4731-5p, hsa-miR-3612, hsa-let-7c-5p, hsa-miR-937-5p, hsa-miR-3173-5p,
hsa-miR-520g-3p, hsa-miR-10b-5p, hsa-miR-4659b-5p, hsa-miR-7114-5p, hsa-miR-6854-5p, hsa-miR-4759, hsa-miR-3685, hsa-miR-654-5p, hsa-miR-371b-5p, hsa-miR-4721, hsa-miR-6721-5p, hsa-miR-6134, hsa-miR-4646-3p, hsa-miR-424-3p, hsa-miR-19a-3p, hsa-miR-766-5p, hsa-miR-548l, hsa-miR-106a-5p, hsa-miR-28-5p, hsa-miR-7976, hsa-miR-551b-5p, hsa-miR-7977, hsa-miR-96-5p, hsa-miR-5703, hsa-miR-4699-5p,
hsa-miR-21-5p, hsa-miR-32-5p, hsa-miR-548ac, hsa-miR-5571-5p, hsa-miR-3142, hsa-miR-616-3p, hsa-miR-548e-5p, hsa-miR-5586-3p, hsa-miR-509-5p, hsa-miR-329-3p, hsa-miR-660-3p, hsa-miR-93-5p, hsa-miR-660-5p, hsa-miR-1206, hsa-miR-5189-5p, hsa-miR-1233-5p, hsa-miR-3941, hsa-miR-4633-3p, hsa-miR-3161, hsa-miR-27a-3p, hsa-miR-5187-3p, hsa-miR-490-3p, hsa-miR-4485-5p, hsa-miR-6791-3p, hsa-miR-25-3p,
hsa-miR-302d-3p, hsa-miR-421, hsa-miR-6758-5p, hsa-let-7i-5p, hsa-miR-222-3p, hsa-miR-346, hsa-miR-200a-3p, hsa-miR-603, hsa-miR-577, hsa-miR-501-3p, hsa-miR-186-3p, hsa-miR-125a-5p, hsa-miR-888-5p, hsa-miR-6851-5p, hsa-miR-500a-5p, hsa-miR-1229-3p, hsa-miR-5688, hsa-miR-500b-3p, hsa-miR-4793-3p, hsa-miR-4701-3p, hsa-miR-6500-3p, hsa-miR-4297, hsa-miR-4717-5p, hsa-miR-4668-3p, hsa-miR-498-5p,
hsa-miR-4537, hsa-miR-4433b-5p, hsa-miR-30c-1-3p, hsa-miR-455-3p, hsa-miR-106b-5p, hsa-miR-10a-5p, hsa-miR-6742-3p, hsa-miR-548d-3p, hsa-miR-383-3p, hsa-miR-6808-5p, hsa-miR-423-3p, hsa-miR-7851-3p, hsa-miR-1910-3p, hsa-miR-15a-3p, hsa-miR-3714, hsa-miR-20a-5p, hsa-miR-548ax, hsa-miR-5586-5p, hsa-miR-7705, hsa-miR-384, hsa-miR-219b-3p, hsa-miR-155-5p

microRNA set: spliceosomal snRNP assembly (GO:0000387)
